# PHV (AT1G30490)

Organism: Arabidopsis thaliana
Source: AGRIS AtRegNet

Confirmed direct targets, PMID 25533953 (4):
- 4CL1 (4-coumarate:CoA ligase 1)
- C4H (cinnamate-4-hydroxylase)
- NAC083 (NAC domain containing protein 83)
- REV (Homeobox-leucine zipper family protein / lipid-binding START domain-containing protein)

Unconfirmed direct targets, activated, PMID 25265867 (1):
VND7
